Organism: Macaca mulatta
Source: Gene Ontology annotations
Aspect: biological process
Evidence codes: IBA biological aspect of ancestor; IEA electronic annotation

Genes annotated directly (1):
- IGF2R (insulin like growth factor 2 receptor): involved in, IBA

Genes annotated directly: involved in, IEA (10):
AP4M1, GCC2, GGA3, HGS, LAPTM5, NEDD4, RAB7A, SNX16, VPS53, VPS54

Genes annotated directly: involved in, IBA; IEA (4):
SCARB2, M6PR, ZFYVE16, SORL1

Further genes annotated to more specific terms (4):
- LAMP2 (lysosomal associated membrane protein 2)
- HSPA8 (heat shock protein family A (Hsp70) member 8)
- CLU (clusterin)
- GNPTAB (N-acetylglucosamine-1-phosphate transferase subunits alpha and beta)

GO term: protein targeting to lysosome
The process of directing proteins towards the lysosome using signals contained within the protein.
Identifier: GO:0006622
Synonyms: protein-lysosome targeting
Parent terms: is a protein targeting to vacuole; is a lysosomal transport; is a protein localization to lysosome
Child terms with annotated genes: N-glycan processing to lysosome (1); protein targeting to lysosome involved in chaperone-mediated autophagy (3)
